Organism: Candida tropicalis MYA-3404
Source: Gene Ontology annotations
Aspect: biological process
Evidence codes: IEA electronic annotation

Genes annotated directly (1):
- RME1 (Rme1p): acts upstream of or within, IEA

GO term: positive regulation of asexual sporulation resulting in formation of a cellular spore
Any process that activates, maintains or increases the frequency, rate or extent of the formation of a cellular spore derived from the products of mitosis.
Identifier: GO:0043945
Parent terms: is a regulation of asexual sporulation resulting in formation of a cellular spore; is a positive regulation of sporulation resulting in formation of a cellular spore; is a positive regulation of asexual reproduction
Regulates: positively regulates asexual sporulation resulting in formation of a cellular spore
